Phenotype: podocyte
Organism: Danio rerio
Source: ZFIN single-gene phenotypes, by affected structure or process
Aspect: zebrafish anatomy
Identifier: ZFA:0009285
Synonyms: podocytes
Parent terms: is a epithelial cell; part of renal system
Child terms with annotated genes: pronephric podocyte (52); mesonephric podocyte (2)

Genes whose perturbation gives this phenotype (22):
- cdx4 (caudal type homeobox 4): (mislocalised posteriorly) cdx4<tv205c/tv205c> (TU) ZDB-PUB-071029-9
- kirrel2 (kirre like nephrin family adhesion molecule 2): (cell projection disorganized) WT + MO3-kirrel3l ZDB-PUB-100322-2
- coq8b (coenzyme Q8B): (cell projection disorganized) AB + MO1-coq8b + MO4-tp53 ZDB-PUB-140108-19
- cd2ap (CD2 associated protein): (structure) AB + MO1-cd2ap ZDB-PUB-070820-10
- gla (galactosidase, alpha): (podocyte foot increased width) gla<huh1/huh1> (AB/TU) ZDB-PUB-220305-7
- nphs2 (NPHS2 stomatin family member, podocin): (podocyte foot morphology) AB + MO1-nphs2 ZDB-PUB-171117-16
- apol1 (apolipoprotein L1): (disorganized) AB/EKW + MO2-apol1 ZDB-PUB-150707-1; (disorganized) AB/EKW + CRISPR1-apol1 ZDB-PUB-150707-1
- anln (anillin, actin binding protein): (morphology) AB + MO3-anln ZDB-PUB-140513-261
- brca2 (BRCA2 DNA repair associated): (absent) brca2<zf1074/zf1074> ZDB-PUB-180502-5; (decreased amount) brca2<zf1074/zf1074> ZDB-PUB-180502-5
- nostrin (nitric oxide synthase trafficking): (structure) AB + MO4-nostrin ZDB-PUB-130904-20
- npnta (nephronectin a): (microvillus increased length) WT + MO2-npnta ZDB-PUB-211101-3; (decreased thickness) WT + MO2-npnta ZDB-PUB-211101-3
- noto (notochord homeobox): (mislocalised laterally) noto<n1/n1> (AB) ZDB-PUB-000824-1
- vhl (von Hippel-Lindau tumor suppressor): (increased amount) WT + MO2-vhl ZDB-PUB-150722-7
- cxadr (CXADR cell adhesion molecule): (morphology) AB + MO2-cxadr ZDB-PUB-071210-42
- myh9a (myosin, heavy chain 9a, non-muscle): (disorganized) AB/EKW + MO1-myh9a ZDB-PUB-150707-1
- kmo (kynurenine 3-monooxygenase): (podocyte foot morphology) AB + MO2-kmo ZDB-PUB-160330-9; (podocyte foot morphology) AB + MO1-kmo ZDB-PUB-160330-9
- osbpl7 (oxysterol binding protein-like 7): (decreased thickness) lri500Tg + MO1-osbpl7 ZDB-PUB-240704-15; (decreased thickness) lri500Tg + MO2-osbpl7 ZDB-PUB-240704-15; (shortened) lri500Tg + MO1-osbpl7 ZDB-PUB-240704-15; 1 more
- slc43a1a (solute carrier family 43 member 1a): (variant shape) WT + MO1-slc43a1a ZDB-PUB-090518-25; (increased variability of size) WT + MO1-slc43a1a ZDB-PUB-090518-25; (malformed) WT + MO1-slc43a1a ZDB-PUB-090518-25
- kank2 (KN motif and ankyrin repeat domains 2): (cell projection absent) AB + MO1-kank2 + MO4-tp53 ZDB-PUB-150512-2; (disorganized) AB + MO1-kank2 + MO4-tp53 ZDB-PUB-150512-2; (cell projection absent) AB + MO2-kank2 + MO4-tp53 ZDB-PUB-150512-2; 1 more
- wt1a (WT1 transcription factor a): (podocyte foot flattened) EKW + MO2-wt1a ZDB-PUB-140826-17; (podocyte foot morphology) EKW + MO2-wt1a ZDB-PUB-140826-17
- kirrel1b (kirre like nephrin family adhesion molecule 1b): (cell projection disorganized) WT + MO1-kirrel1b ZDB-PUB-100322-2
- fxn (frataxin): (decreased distribution) WT + MO1-fxn ZDB-PUB-250109-59

Further genes annotated to more specific terms (47):
- hps1 (HPS1 biogenesis of lysosomal organelles complex 3 subunit 1)
- schip1 (schwannomin interacting protein 1)
- prkci (protein kinase C, iota)
- clvs2 (clavesin 2)
- osr1 (odd-skipped related transcription factor 1)
- ccnc (cyclin C)
- hps5 (HPS5 biogenesis of lysosomal organelles complex 2 subunit 2)
- podxl (podocalyxin-like)
- cacna1c (calcium voltage-gated channel subunit alpha1 C)
- myo1cb (myosin Ic, paralog b)
- tnnt2a (troponin T type 2a (cardiac))
- tyro3 (TYRO3 protein tyrosine kinase)
- crb2b (crumbs cell polarity complex component 2b)
- aldh1a2 (aldehyde dehydrogenase 1 family, member A2)
- emp2 (epithelial membrane protein 2)
- hand2 (heart and neural crest derivatives expressed 2)
- col4a3 (collagen, type IV, alpha 3)
- plce1 (phospholipase C, epsilon 1)
- lmx1bb (LIM homeobox transcription factor 1, beta b)
- camk2g1 (calcium/calmodulin dependent protein kinase II gamma 1)
- septin15 (septin 15)
- sulf2a (sulfatase 2a)
- hps4 (HPS4 biogenesis of lysosomal organelles complex 3 subunit 2)
- p4htmb (prolyl 4-hydroxylase, transmembrane b)
- pdx1 (pancreatic and duodenal homeobox 1)
- wnt2ba (wingless-type MMTV integration site family, member 2Ba)
- kif21a (kinesin family member 21A)
- pals1a (protein associated with LIN7 1, MAGUK p55 family member a)
- tjp1a (tight junction protein 1a)
- tmem234 (transmembrane protein 234)
- vcana (versican a)
- elmo1 (engulfment and cell motility 1 (ced-12 homolog, C. elegans))
- col4a4 (collagen, type IV, alpha 4)
- glcci1a (glucocorticoid induced 1a)
- myo1ca (myosin Ic, paralog a)
- epor (erythropoietin receptor)
- sulf1 (sulfatase 1)
- hps3 (HPS3 biogenesis of lysosomal organelles complex 2 subunit 1)
- vegfaa (vascular endothelial growth factor Aa)
- nup133 (nucleoporin 133)
- nphs1 (NPHS1 adhesion molecule, nephrin)
- cfl1 (cofilin 1)
- foxc1a (forkhead box C1a)
- usp40 (ubiquitin specific peptidase 40)
- dbl
- ponzr1 (plac8 onzin related protein 1)
- tbc1d8b (TBC1 domain family member 8B)
